Organism: Caenorhabditis elegans
Source: Gene Ontology annotations
Aspect: biological process
Evidence codes: IBA biological aspect of ancestor; IDA direct assay; IEA electronic annotation; IEP expression pattern; IGI genetic interaction; IMP mutant phenotype; NAS non-traceable author statement

Genes annotated directly (13):
- brc-1 (Breast cancer type 1 susceptibility protein homolog;RING-type E3 ubiquitin transferase BRCA1): involved in, IMP PMID:14711411; NAS PMID:24424777; IEA
- brd-1 (BRCA1-associated RING domain protein 1): involved in, IMP PMID:14711411; NAS PMID:24424777
- daf-16 (Forkhead box protein O): involved in, IDA PMID:22922647
- dvc-1 (DNA-dependent metalloprotease dvc-1): involved in, IMP PMID:23042605; IEA
- gei-17 (E3 SUMO-protein ligase gei-17): involved in, IMP PMID:15654100
- hrpk-1 (Heterogeneous nuclear ribonucleoprotein K homolog): involved in, IMP PMID:15654100
- lem-3 (Ankyrin repeat and LEM domain-containing protein 1 homolog): involved in, IGI with xpa-1 PMID:22383942; IMP PMID:22383942; IDA PMID:29463814
- rad-51 (DNA repair protein RAD51 homolog): involved in, IMP PMID:12684824
- smk-1 (Serine/threonine-protein phosphatase 4 regulatory subunit 3-like central domain-containing protein): involved in, IMP PMID:7152245; IBA
- tank-1 (Poly): involved in, IEP PMID:14706351
- tipn-1 (Protein TIPIN homolog): involved in, IEA; IBA
- xpa-1 (XPA C-terminal domain-containing protein): involved in, IGI with lem-3 PMID:22383942; IMP PMID:7152245
- xpf-1 (DNA repair endonuclease XPF): involved in, IMP PMID:17049087

Genes annotated directly: involved in, IEA (9):
alkb-7, atm-1, F42A6.5, gcna-1, JC8.7, msh-6, pms-2, polk-1, rev-1

Genes annotated directly: involved in, IBA (17):
- B0035.3 (Macro domain-containing protein)
- cul-4 (Cullin-4)
- dxbp-1 (DNA/RNA-binding protein Kin17 WH-like domain-containing protein)
- F31D4.2 (Sugar phosphate phosphatase)
- fnci-1 (FANCI helical domain-containing protein)
- kin-3 (Casein kinase II subunit alpha)
- pis-1 (PAX-interacting protein 1)
- pole-3 (DNA polymerase epsilon subunit 3)
- R02C2.1 (Protein kinase domain-containing protein)
- R03D7.2 (DNA2/NAM7 helicase-like C-terminal domain-containing protein)
- sir-2.1 (NAD-dependent protein deacetylase sir-2.1)
- T05A12.4 (RING-type domain-containing protein)
- uba-1 (E1 ubiquitin-activating enzyme)
- ubc-19 (UBC core domain-containing protein)
- uev-2 (UBC core domain-containing protein)
- uev-3 (UBC core domain-containing protein;Ubiquitin-conjugating enzyme E2 )
- vrk-1 (Serine/threonine-protein kinase VRK1)

Complexes and other annotated entities (1):
- brc-1/brd-1 E3 ubiquitin ligase complex: involved in, NAS PMID:24424777

Further genes annotated to more specific terms (192):
abl-1, agt-1, akt-1, apn-1, atl-1, brc-2, C11G6.2, C23H4.6, C25F9.2, C27H6.9, C44C10.10, cbp-1, cdk-1, cdt-2, ced-13, ced-9, cep-1, chk-1, chk-2, chkr-2, cku-70, cku-80, clk-2, coh-1, com-1,
crn-1, csa-1, csb-1, ctf-4, D1007.8, D1053.2, ddb-1, dog-1, dot-1.1, dot-1.2, dot-1.3, dot-1.4, dot-1.5, dss-1, ekl-4, eme-1, ercc-1, evl-18, exo-1, exo-3, F23F1.5, F35H10.5, F40G9.17, F44B9.8, F45E1.4,
F53H4.6, F54E12.2, fan-1, fcd-2, gen-1, gtf-2H1, gtf-2H2C, gtf-2H3, gtf-2H4, gtf-2H5, helq-1, him-14, him-18, him-6, his-12, his-16, his-19, his-21, his-3, his-30, his-33, his-43, his-47, his-51, his-53,
his-57, his-61, his-65, his-68, his-7, hpr-17, hpr-9, hsr-9, K02F3.12, K07C5.3, kin-33, kin-34, lig-1, lig-4, mcm-2, mcm-3, mcm-4, mcm-5, mcm-6, mcm-7, mlh-1, mnat-1, mre-11, mrt-1, mrt-2,
msh-2, msh-5, mus-81, mut-7, mys-1, nabp-1, nanp-1, nap-1, nse-1, nse-4, nth-1, parp-1, parp-2, pcn-1, pif-1, pola-1, pold-1, pole-1, pole-2, polg-1, polh-1, polq-1, pph-4.1, pph-4.2, prmt-5,
psf-2, R03H10.6, R03H10.7, R04F11.3, rad-23, rad-50, rad-54.B, rad-54.L, rcq-5, rec-8, rev-3, rfc-1, rfc-2, rfc-3, rfc-4, rfs-1, rmh-1, rmh-2, rmif-2, rnh-2, rpa-1, rpa-2, rpa-4, rpb-9, rtel-1,
scc-1, scc-2, scc-3, sld-5, slx-1, smc-5, smc-6, smrc-1, smrd-1, spo-11, sws-1, T02C1.2, T19C9.10, T23H2.3, T24H7.9, tag-307, tdpo-1, tdpt-1, tim-1, top-3A, top-3B, trr-1, txt-2, ubc-1, ubc-13,
ubql-1, uev-1, ung-1, uri-1, uvs-1, wdr-48, wrn-1, xpb-1, xpc-1, xpd-1, Y116F11A.1, Y43D4A.6, Y57A10A.13, Y73B6BL.14, ZK1098.3, ZK1248.11, ztf-8

GO term: DNA damage response
Any process that results in a change in state or activity of a cell (in terms of movement, secretion, enzyme production, gene expression, etc.) as a result of a stimulus indicating damage to its DNA from environmental insults or errors during metabolism.
Identifier: GO:0006974
Synonyms: cellular DNA damage response; cellular response to DNA damage stimulus; response to genotoxic stress
Parent terms: is a cellular response to stress
Child terms with annotated genes: DNA repair (186); DNA damage tolerance (10); intrinsic apoptotic signaling pathway in response to DNA damage (13); signal transduction in response to DNA damage (31); DNA repair-dependent chromatin remodeling (2)
